mesothoracic lateral transverse muscle cell
Drosophila melanogaster, Alliance of Genome Resources curated wild-type expression

Any muscle cell (FBbt:00005074) that is part of some mesothoracic lateral transverse muscle (FBbt:00058371).

Identifier: FBbt:00000540
Synonyms: T2 LT cell
Parent terms: is a lateral transverse muscle cell; is a hypodermal muscle cell of mesothorax; part of mesothoracic lateral transverse muscle
Child terms with annotated genes: muscle cell of mesothoracic lateral transverse muscle 2 (1); muscle cell of mesothoracic lateral transverse muscle 4 (1)

Genes expressed here (2):
- ap (apterous): (embryonic stage 16, in situ reporter) PMID:21179520; (embryonic stage 15, in situ reporter) PMID:21179520; 1 more
- lms (lateral muscles scarcer): (embryonic stage 15, RNA in situ) PMID:21179520; (embryonic stage 16, RNA in situ) PMID:21179520; 1 more

Further genes annotated to more specific terms (1):
Kr
